# Cul4-RING E3 ubiquitin ligase complex

Organism: Danio rerio
Source: Gene Ontology annotations
Aspect: cellular component
Evidence codes: IBA biological aspect of ancestor; IEA electronic annotation; ISS sequence or structural similarity

A ubiquitin ligase complex in which a cullin from the Cul4 family and a RING domain protein form the catalytic core; substrate specificity is conferred by an adaptor protein.

Genes annotated directly (5):
- dcaf15 (DDB1 and CUL4 associated factor 15): part of, IBA
- dcaf8 (DDB1 and CUL4 associated factor 8): part of, IBA; IEA
- ddb2 (damage specific DNA binding protein 2): part of, IEA
- dcaf6 (ddb1 and cul4 associated factor 6): part of, IBA
- dcaf13 (ddb1 and cul4 associated factor 13): part of, ISS; IEA

Genes annotated directly: part of, ISS; IBA (6):
ambra1a, ambra1b, dcaf10, dcaf12, dcaf17, dda1

Further genes annotated to more specific terms (5):
- dtl (denticleless E3 ubiquitin protein ligase adapter)
- crbn (cereblon)
- arih1 (ariadne ubiquitin-conjugating enzyme E2 binding protein homolog 1 (Drosophila))
- trpc4apb (transient receptor potential cation channel, subfamily C, member 4 associated protein b)
- cul4b (cullin 4B)

Identifier: GO:0080008
Parent terms: is a cullin-RING ubiquitin ligase complex
Child terms with annotated genes: Cul4A-RING E3 ubiquitin ligase complex (4); Cul4B-RING E3 ubiquitin ligase complex (2)
